PMC7036178-12967 2020 2273 MOESM1 ESM.docx-0-AKT1 AKT1
Homo sapiens, Enrichr library Rummagene kinases

Study: PMC7036178
Set type: gene sets mined from supplementary tables of open-access papers
Resource: https://rummagene.com/

Genes (44):
- MAP2K1 (mitogen-activated protein kinase kinase 1)
- CDKN1B (cyclin dependent kinase inhibitor 1B)
- GNAS (GNAS complex locus)
- STK11 (serine/threonine kinase 11)
- KIT (KIT proto-oncogene, receptor tyrosine kinase)
- PTEN (phosphatase and tensin homolog)
- FBXW7 (F-box and WD repeat domain containing 7)
- CDK4 (cyclin dependent kinase 4)
- PTPN11 (protein tyrosine phosphatase non-receptor type 11)
- RET (ret proto-oncogene)
- ALK (ALK receptor tyrosine kinase)
- HRAS (HRas proto-oncogene, GTPase)
- SOS1 (SOS Ras/Rac guanine nucleotide exchange factor 1)
- PIK3CA (phosphatidylinositol-4,5-bisphosphate 3-kinase catalytic subunit alpha)
- APC (APC regulator of Wnt signaling pathway)
- GNAQ (G protein subunit alpha q)
- TBX3 (T-box transcription factor 3)
- PIK3R1 (phosphoinositide-3-kinase regulatory subunit 1)
- NCOR1 (nuclear receptor corepressor 1)
- GNA11 (G protein subunit alpha 11)
- VHL (von Hippel-Lindau tumor suppressor)
- MAP2K2 (mitogen-activated protein kinase kinase 2)
- CTNNB1 (catenin beta 1)
- EGFR (epidermal growth factor receptor)
- FGFR2 (fibroblast growth factor receptor 2)
- IDH1 (isocitrate dehydrogenase (NADP(+)) 1)
- BRAF (B-Raf proto-oncogene, serine/threonine kinase)
- FGFR3 (fibroblast growth factor receptor 3)
- FGFR1 (fibroblast growth factor receptor 1)
- IDH2 (isocitrate dehydrogenase (NADP(+)) 2)
- FBXO4 (F-box protein 4)
- KRAS (KRas proto-oncogene, GTPase)
- ERBB2 (erb-b2 receptor tyrosine kinase 2)
- PDGFRA (platelet derived growth factor receptor alpha)
- AKT3 (AKT serine/threonine kinase 3)
- AKT2 (AKT serine/threonine kinase 2)
- DDR2 (discoidin domain receptor tyrosine kinase 2)
- RB1 (RB transcriptional corepressor 1)
- NRAS (NRAS proto-oncogene, GTPase)
- MLH1 (mutL homolog 1)
- MAP3K13 (mitogen-activated protein kinase kinase kinase 13)
- MET (MET proto-oncogene, receptor tyrosine kinase)
- SRC (SRC proto-oncogene, non-receptor tyrosine kinase)
- CDKN2A (cyclin dependent kinase inhibitor 2A)
